# abnormality of the skin

Organism: Homo sapiens
Source: Harmonizome dataset HPO Gene-Disease Associations
Set type: phenotype
Association: gene-phenotype associations by mapping disease genes to disease phenotypes
Measurement: association by data aggregation

An abnormality of the skin. (Human Phenotype Ontology, HP_0000951)

Genes (1151):
PI3, SOX10, SLC39A4, ALAD, AIRE, PRKACA, B9D2, ATP2C1, PLOD2, MYH6, FANCD2, DHDDS, PTPRC, GDF1, DSG4, ARHGAP31, CD19, F2, SMARCAL1, APOB, SETX, HDAC4, FHL2, RPL35A, DKC1,
DMD, TUB, SNAP29, SLC45A2, ITGA2, PSTPIP1, SLC4A1, TRAF6, TCAP, CEP57, CD79B, UROD, KRT81, FGFR3, EPM2A, RFX5, GJB2, CPAP, WNT7A, ERCC4, TCOF1, CYB5R3, SERPING1, LHCGR, VPS13A,
AP3B1, ZAP70, RPS26, MT-CO2, JAK2, FANCA, MAP2K1, EZH2, BHLHA9, HCCS, PTEN, IFT43, DES, MT-ND5, ADAM17, TRPM1, SLC37A4, IMPG2, MECP2, KRT6B, ATP2A2, PEX10, PRPH2, RASA1, CYP27A1,
RPS17, CLCN7, LPL, NCF2, GSC, BLM, KRT16, IRF5, HLA-B, CPLANE1, RFXANK, MT-CO1, PLIN1, PTH1R, MT-ND6, SH3BP2, RAB40AL, SAMHD1, FGF9, GATA1, HLCS, HJV, SIX6, TCIRG1, GLUL,
PKP1, ROR2, TP53, TOPORS, PTF1A, LIPC, WNT10A, PEX13, STAT3, NPC1, GATA6, CDKL5, TREX1, CHKB, CARD14, NSD2, COL6A2, ANK1, LMBRD1, KIF11, COL14A1, EBP, RIN2, SLC6A8, NDN,
TGFBR2, ABCC2, RPL15, NEU1, STK11, PCCB, MTAP, TRH, FGF10, NHP2, GMPPA, PDGFRB, BTD, SLC26A2, WNK1, KRT86, GLA, FH, TNFRSF10B, AK2, MT-TW, MMP14, RB1, SMC1A, PLCG2,
GALE, ATP8B1, TCF4, CD96, COG6, CDAN1, GTF2H5, ADA, PRPF31, COL5A2, ATR, FOXC1, C5, RDH12, PRDM16, NSDHL, SOX18, HYAL1, B4GALT7, EDA, RLBP1, CERKL, G6PC1, MAP2K2, PTCH1,
EIF2AK4, RAB3GAP2, HR, TPM1, SLCO2A1, IDH1, RBM28, MYH9, HS6ST1, IL6, FTO, GTF2I, PEX12, RPS19, NSD1, ABCA4, BMPR2, BMP4, GATA3, MDM2, UBE3B, RNU4ATAC, ADAMTSL2, HLA-DQB1, H19,
TNNI2, TAFAZZIN, ANOS1, COL5A1, PTPN11, ELANE, MASTL, PHYH, XYLT1, MAK, CDKN2D, SMAD4, GABRD, NCSTN, HOXA11, ERCC2, HSD11B1, PDE6B, MYBPC3, CDKN2B, NAA10, KLLN, PSEN1, POMP, POLR1C,
EFNB1, MAMLD1, LBR, BAP1, WNT5A, NKX2-5, EDN3, SMPD1, ABCB4, TNFSF11, FOXP3, SLC17A5, CCDC22, BCO1, PROKR2, ZFPM2, FLG, PNPLA1, BLOC1S3, MT-TS1, PIK3CA, MLPH, NECTIN4, SCN9A, PROK2,
HPS6, SPECC1L, DDX11, COL7A1, OCLN, DHODH, KRAS, TTPA, KRT83, PSEN2, LMNB2, GP1BB, ELP1, TBX1, TLR4, ABCB11, CLIP2, SHH, ECM1, CUL4B, TBC1D24, FASLG, RPL26, HDAC8, ZNF513,
VCL, MEIS2, PEPD, ADAMTS2, MGAT2, SPRY4, PCK1, H6PD, LTBP2, PALB2, PDE6A, LORICRIN, ITGA6, SIX1, UGT1A1, KIF1B, SOS1, CCBE1, GLI3, SF3B4, CARD9, MERTK, DPM1, MYO5A, NSMF,
ARL2BP, MYH7, CYBA, RFXAP, CLDN1, MT-TH, OSMR, TAP2, LETM1, AKR1D1, RNF168, TSC2, ESCO2, CRBN, G6PC3, SNAI2, EPG5, DSP, FOXC2, WDR19, AQP5, B3GALT6, F13B, AP1S1, CSRP3,
PEX16, CNGA1, ATM, SRD5A3, EDAR, CTNND2, MYH3, ALX4, ARID1A, CTC1, MT-TF, HGD, SFTPC, DOCK6, LPIN2, PEX1, GUCA1B, VHL, ZNF750, LRP4, DSG1, DNASE1L3, RBP3, POLE, ANKRD26,
FAS, ETFB, KIZ, CHM, BMS1, ERCC3, GLB1, MT-ND4, RETREG1, POU1F1, TNNI3, KRT8, KIF7, DTNBP1, LMX1B, SLURP1, FGF8, FGF17, MT-TL1, ALDH3A2, SLC7A7, IL12B, MRPS22, ALOX12B, GJA1,
RAB23, HPS1, TERT, CDHR1, C1R, LYZ, IL17RA, IL31RA, F5, SMAD3, COL3A1, LPAR6, FAM161A, PLEC, TMC6, GLMN, PDGFRA, RBPJ, CD151, FANCG, RPS29, EXPH5, RPL21, TALDO1, EPOR,
PEX2, TCF12, TULP1, PLG, WRAP53, TCF3, ST14, CTSC, MPL, AGA, SMARCA4, ANTXR1, CYP4F22, FANCL, DOCK8, SAT1, SERPINF2, TUBGCP6, STIM1, STAT4, ARID1B, PCARE, RIPK4, CNTN4, GP9,
ALAS2, PPP1R3A, BANF1, COL6A3, ORAI1, NRAS, GPR143, TBXAS1, HPGD, RHO, STING1, TNXB, CASP10, ETFA, HOXD13, LAMA4, MT-TS2, MMACHC, ORC1, RBM20, SEMA4A, KRT6C, NBEAL2, SHANK3, ZMPSTE24,
IGHM, MVK, DDB2, FNBP4, ATP6V0A2, DST, RHAG, PAH, KRT18, FANCI, ZNF469, MBTPS2, HSD3B7, UVSSA, NR0B1, TNNT3, NFKB2, TBL2, PSMB8, SIX5, PAX3, ERCC5, ITGA3, POMGNT1, SLC27A4,
NPR2, AMACR, SDHC, NF1, ERF, DHFR, TRAF3IP2, INSR, PRPF3, COMT, TTN, THRA, CHD2, CREBBP, FLT4, PFKM, KRT1, ABCD3, APOC2, OCRL, SMARCE1, COL1A1, SLC25A3, BLOC1S6, SHOC2,
PANK2, RBM10, SEC23A, WDR11, CHEK2, CHRNA7, SMC3, ABCC9, FAM20A, IL17F, LEMD3, TJP2, CERS3, KRT17, B3GAT3, BRAF, PLCD1, LRRC8A, MEN1, SPTLC2, FKBP10, DOK7, MEGF8, NBN, SLC30A2,
LIFR, PPARG, SUOX, ACP5, MGP, SEMA3E, SEC23B, ING1, SLC19A2, MTM1, WNT4, ALDH1A1, DHCR24, PLOD1, CASP8, NTNG1, FCN3, ETHE1, NFIX, ALPL, GNPTAB, MLH1, TRPV3, SUMF1, CHUK,
PDSS1, AAGAB, FAT4, G6PD, PEX11B, IL17RD, PSENEN, NELFA, CRB1, SOX2, GJB4, LRAT, PIK3R1, EOGT, FSCN2, SLC29A3, NTRK1, CYB5A, ARL6, BTK, IL10, MMP1, IFIH1, B3GLCT, CPN1,
CHRND, FGFR2, IL2RG, POLR1D, RUNX1, SNRPE, PCNA, DPAGT1, KDM6A, C2, SMOC1, PRPF6, PLOD3, ARVCF, LYST, CRYAB, LTBP4, TRPS1, SLC2A10, RECQL4, FBLN5, KRT10, FANCC, ENPP1, KITLG,
TBX2, FIG4, PCCA, TRIM37, CTNNB1, CSTA, SLCO1B3, CYBB, LIPH, NEXN, PAX1, PSAT1, SPRED1, USH2A, TWIST2, CTLA4, CDSN, PRKAR1A, MSH6, HK1, PEX19, TPI1, NIPAL4, GPC6, LAMB3,
BLNK, RBBP8, OCA2, FEZF1, IFT122, KIF22, GTF2IRD1, NHLRC1, KLF1, MASP1, FUCA1, SDHA, KMT2A, XPA, TERC, LIPN, SETBP1, FKTN, GATA2, EPHX2, RAB3GAP1, HLA-DRA, WASHC5, TFAP2A, MC2R,
RPS6KA3, ERCC8, RAPSN, PRKAG2, SLC2A2, PIGA, UBR1, NEK2, SALL1, RPGR, APCDD1, ICOS, ALDH2, CFI, IL10RA, DHCR7, CHL1, PRDM5, JUP, CYLD, IGHV4-34, GPI, HBG2, FAM111B, SAMD9,
SLC39A13, COL2A1, CHD7, COL1A2, CALR, NOD2, RSPO1, PRF1, SLC20A2, PRKCD, SART3, JAG1, F12, ITGB3, ABCB6, FLRT3, PEX26, HIRA, HBB, SDHB, PLN, LAMC2, CPOX, MS4A1, MANBA,
PPOX, DCHS1, HPS4, BAZ1B, GPC3, HFE, KRT85, MT-ND1, ACVRL1, CASR, ALOXE3, LDLR, MITF, UBE2A, SPTB, EDARADD, TNFSF12, IL12RB2, GRHL3, RPS7, ROM1, CDK4, NLRP1, PTDSS1, MPST,
GATA4, PUS1, BCOR, IRF6, PROC, GBA1, RPL11, MSH2, AKT1, BAG3, STS, TGM1, RGR, ABCA1, MNX1, HLA-DPB1, TNFRSF13C, ITGB4, PROS1, TXNRD2, HDAC6, SMARCAD1, FGF3, WAS, ACTN2,
SLC5A5, CHRNG, GHR, ELN, CD79A, AGGF1, SH2B3, APOA1, WIPF1, IDH2, NOP10, IMPDH1, NR2E3, IDUA, DGUOK, TNNC1, SBDS, GNAS, KRT6A, VPS13B, SGCD, GJC2, CCR6, YWHAE, UBA1,
A2ML1, SFTPB, BRCA2, KRT2, MUTYH, TFR2, TGFB1, SOX3, GDF5, SCN5A, STAT1, DEAF1, NGF, MT-CO3, SNX10, SKIC3, RPL5, HBA1, FGD1, CRX, HIC1, RAG1, RP1, CHST14, CD81,
CTNS, THPO, ALDOB, PMS2, BUB3, FGFR1, KL, BEST1, PKLR, TSC1, CCT5, PGM3, TBX4, DDIT3, GGCX, CYP11A1, UROS, CDIN1, P2RY12, CDKN2A, TET2, SOX11, TGFB2, RP9, SH3PXD2B,
GJB6, CXCR4, ADAR, EHMT1, KISS1R, APOE, GP1BA, GDF2, PHGDH, PTPN3, IRX5, SUFU, SMARCB1, PEX3, GFI1B, DIS3L2, ASXL1, VWF, GATAD1, RPS24, GBE1, C4A, CFAP418, RBM8A, NCF4,
GUCY1A1, FANCB, ABCA12, EXT1, MCCC2, HBA2, TAPBP, TMPO, HAMP, LIMK1, ALMS1, PDE4D, PIGT, COX7B, GALK1, HPS5, TP63, CD3G, TYR, ENG, SKI, IL7R, SATB2, NOTCH1, RP2,
GNPTG, RBCK1, SEPTIN9, PORCN, ATP7A, MMP2, IGLL1, FANCF, CCN2, NOG, FOS, PAX6, KRT5, LIPA, KCNK9, RPE65, ADAMTS13, FGA, PDGFB, CHRNA1, KDR, KCNJ2, CBS, MIF, PDE11A,
ANKRD11, ARMC5, STK4, ETFDH, ABCC6, PTPN22, ABHD5, GP6, PAFAH1B1, CAV1, PYCR1, FBN1, NF2, COL17A1, GJB3, LAMA3, PITX2, DCLRE1C, GALNT3, SDHD, NRL, GSN, SLCO1B1, KLHL7, XPC,
RAF1, PRCD, SMARCA2, MC1R, ARSL, HLA-DRB1, FKBP14, PRPF8, ZNF592, MLX, FERMT3, DUSP6, VDR, VIPAS39, OFD1, LAMTOR2, CLEC7A, ATRX, IL23R, COL4A5, AIP, HESX1, TNFRSF13B, OTX2, TAT,
PAPSS2, PIGL, HMGA2, NME1, TNFRSF11B, ITGA2B, KIT, EIF2AK3, UFD1, MRAP, CA4, COL6A1, SEMA5A, PDE6G, FUS, UTP4, NLRP12, CCM2, POLH, ABCD1, PRPF4, SPINK5, CEP126, NOTCH2, RMRP,
GNAI3, SERPINB7, CLRN1, CIITA, HBG1, USB1, ANTXR2, SUCLG1, MED12, NLRP3, SCN2A, ALDH18A1, DSG2, KIAA0319L, ELOVL4, CHST3, HOXA13, EYA1, SNRNP200, MSX2, FANCE, POT1, NCF1, ASAH1, MYD88,
TNFRSF1A, PAX2, POLD1, PTCH2, TGM5, ACVR1, AAAS, UBE3A, TMC8, MMADHC, SLX4, WRN, GORAB, NPC2, TINF2, NECTIN1, LRBA, TWIST1, MCOLN1, KMT2D, DSC3, CR2, RHBDF2, PEX6, FERMT1,
DOLK, EYS, CYP7B1, NOTCH3, PROM1, FOXG1, CAVIN1, RAG2, CACNA1F, F8, MRPS16, PIEZO1, BSCL2, NIPBL, COX4I2, SLC46A1, ATRIP, LIG4, BAAT, COL11A2, NBAS, BRIP1, LDB3, VPS33B, TAP1,
RIT1, NSUN2, CIDEC, LMNA, MEFV, SLC6A19, ERCC1, FLNA, EDNRB, MFRP, RAD21, KAT6B, FECH, AKT2, PDE8B, SPATA7, RAD51C, TRMU, GNAQ, TGFBR1, RFC2, LDLRAP1, KRT14, FLNB, KRIT1,
SALL4, KCNJ8, MPV17, RAB27A, IKBKG, IDH3B, RPS10, SAG, BUB1B, ALDOA, ACTC1, IL36RN, GNA11, PEX5, SLC40A1, TPM2, KANSL1, CHRM3, CDH3, FLCN, DSC2, TMCO1, RTEL1, ADA2, SCARB2,
FANCM, EFEMP2, MYPN, PEX7, NAGA, AKT3, SEMA3A, ERCC6, EFTUD2, TTC8, IL1RN, HRAS, BCL11A, PEX14, RET, FGF20, EPHX1, AGXT, SLC7A14, KDM5C, AGPAT2, BPGM, ADAMTS10, TYRP1, ALX3,
CYP11B1, ATIC, DDB1, KCNAB2, CEP152, APC, PLAU, F13A1, CNGB1, SLC16A2, PRTN3, PCNT, PAX8, SPTLC1, MT-TQ, ATL3, PIEZO2, STEAP3, TACR3, CTSA, FGF23, SNRPN, KRT9, BUB1, PMM2,
TNNT2

Link: http://compbio.charite.de/hpoweb/showterm?id=HP:0000951
